GO term: nucleocytoplasmic transport
Species: Rattus norvegicus
Database: Gene Ontology annotations
Description: The directed movement of molecules between the nucleus and the cytoplasm.
Identifier: GO:0006913
Parent terms: is a nuclear transport
Child terms with annotated genes: nuclear export (124); import into nucleus (121)
Aspect: biological process
Evidence codes: IBA biological aspect of ancestor; IDA direct assay; IEA electronic annotation; IMP mutant phenotype; ISO sequence orthology; ISS sequence or structural similarity; TAS traceable author statement

Genes annotated directly (12):
- Anp32a (acidic nuclear phosphoprotein 32 family member A): involved in, ISS; IBA; ISO
- Cdk5 (cyclin-dependent kinase 5): involved in, IMP PMID:16887799
- Cited1 (Cbp/p300 interacting transactivator with ED-rich tail 1): involved in, ISO
- Neurod1 (neuronal differentiation 1): involved in, IDA PMID:12297313
- Npm1 (nucleophosmin 1): acts upstream of or within, ISO | involved in, ISO
- Nup54 (nucleoporin 54): involved in, IDA PMID:8707840
- Nup58 (nucleoporin 58): involved in, IDA PMID:8707840; IEA; IBA
- Ran (RAN, member RAS oncogene family): involved in, TAS PMID:12211070; IEA
- Rgs14 (regulator of G-protein signaling 14): involved in, IDA PMID:16870394; IEA; ISO
- Rsrc1 (arginine and serine rich coiled-coil 1): acts upstream of or within, ISO | involved in, ISS; ISO
- Xpo1 (exportin 1): involved in, IEA; ISO
- Zfp384 (zinc finger protein 384): involved in, IMP PMID:10669742

Genes annotated directly: involved in, IEA (19):
Nup35, Nup88, Nxt2, Nup155, Ranbp1l1, Nup210, Nutf2l1, Nup205, Ndc1, 1700009N14Rikl, Xpot, Nutf2, Nxt1, Nup98, Rasl2-9, Ranbp17, Ranbp1, Xpo7, Nup160

Genes annotated directly: acts upstream of or within, ISO (8):
Mlx, Ankrd54, Camk1, Camk4, Aaas, Fbxo22, Axin1, Mlxip

Shown not to apply (1):
Rbm15b

Further genes annotated to more specific terms (200):
Kpna6, Eif4a3, Fam53b, Nup42, Hikeshi, Ube2i, Hspa9, Ncbp3, Pom121l2, Kcnq2, Ranbp2, Med1, AABR07025089.1, Ltv1, LOC134485936, Hspa8, Ddx5, Cdkn1b, Thoc2l, Hnrnpa2b1, Cdan1, Ythdc1, Thoc2, Rita1l1, Da2-19,
Six2, Cwh43, Tnpo1, Xpo5, Eif4e, Gpn1, Kpna4, Desi1, Ddx39a, Thoc3, Ranbp3, Gle1l1, Lzts2, Gpn3, Prickle1, Malt1, Ssb, Nfkbia, Ahcyl1, Mcm3ap, ENSRNOG00000069417, Chtopl1, Agt, AABR07064719.2, Stradb,
Rangap1, Nxf5, Srsf3, Heatr3, Iws1, Kcnq3, Pttg1ip, Ranbp6, Abra, Nxf3, Kpnb1, E2f3, Appl2, Agap3, Rita1, Rbm15b, Gsk3b, Elavl1, Bmal1, Chp1, Tgfb1, Bcl3, Magoh, Rbm8a, Mbtps1,
Rae1, Cchcr1, Spg11, Ipo5, Nup214, Tp53, Fyttd1, Lrrk2, Rps15, Rpain, Nr4a1, Kpna2l1, Cdkn1a, Traf3ip2, Nemf, Stk4, Sprn, Nup188, Tsc2, Thoc1, Fchsd1, Txnip, Ncbp1, Nop9, Nup133,
Fgf9, Gle1, Pabpn1, Nup85, Fmr1, Nup62cl, Xpo4, Nup93, Nos3, Ipo13, Eny2, Kpna5, Tpr, Ankle1, Kpna7, Adar, Ipo4, Calr, Sfn, Ppp3ca, Chtop, Nfatc3, Snupn, Alyref, Ipo8,
Appl1, Pik3r1, Sarnp, Cry2, Thoc7, Nup50, Pml, Nup107, Notch1, Frat1, Zc3h11a, Nxf1, Smurf1, Gckr, Sdad1, Lsg1, Syk, Nxf7, Phb2, Pkd1, Thoc6, Poldip3, Atxn1, Pom121, Stk3,
Xpo6, Ing1, Eif4enif1, Nup62, Akap13, Eif6, Sirt6, Thoc5, Nmd3, AABR07055527.1, Stat3, Dyrk1a, Akirin2, Ranbp3l, Lmna, Cfl1, Tert, Nup153, Drd1, Zc3h11d, Pola2, Kpna3, Ssbl1, Egr2, Phip,
Ddx25, Atf2, Sec13, Phax, Pcid2, Hnrnpa1, Sem1, Mmp12, Tmco6, Il33, Ddx39b, Strada, Ncbp2, Kpna1, Tnpo3, Rbm33, Kpna2, Tnpo2, Fam53c, Nxf2, Ipo9, Six3, Ipo7, Sqstm1, Hspa12a
